Organism: Homo sapiens
Source: Probes & Drugs

Targets (4):
- CAVIN4 (caveolae associated protein 4): covalent
- MURB: covalent
- MURD: covalent
- MURE: covalent

Compound: PD138945
